# Hereditary vascular retinopathy

Organism: Homo sapiens
Source: Enrichr library Rare Diseases AutoRIF ARCHS4 Predictions
Set type: genes associated with a disease
Resource: https://amp.pharm.mssm.edu/geneshot/

Genes (200):
A2M, ABCA6, AC255361.1, ACACB, ACO1, ACSM2A, ACSM5, ACVRL1, ADCY6, ADGRA2, ADGRF5, ADGRL4, ADH1B, AFAP1L1, ALDH2, ALDH4A1, ANGPTL2, ANO6, AOC3, APLN, ARHGAP31, ARHGEF12, ARHGEF15, ARHGEF17, ATRN,
BCAR1, BCL6B, BGN, BHMT2, BMP1, BMP6, BOK, C1QTNF1, C1QTNF5, C1R, C1S, C2, C3, C4A, C4B, CALHM5, CCN2, CD151, CD59, CD93, CDC42BPB, CDC42EP1, CDH5, CEMIP2, CLEC14A,
CNOT12, COL15A1, COL16A1, COL18A1, COL27A1, COL4A1, COL4A2, CRIM1, CYB5R3, DCHS1, DDR2, DENND2B, DEPP1, DIPK2B, DLC1, DLL4, DOCK1, DOCK6, DST, ECE1, ECHDC2, ECM2, ECSCR, EFEMP2, EHD2,
ELL2, ENG, EPAS1, EPHB4, EPHX1, ESAM, EVC, FAM114A1, FBLIM1, FERMT2, FGD5, FKBP9, FLT1, FLT4, FMO5, FNDC3B, FZD4, GJA4, GNAT1, GNS, GPX3, GSN, H6PD, HGD, HPN,
HSPG2, HYAL2, IGFBP7, IL6ST, INF2, ITGA1, ITGAV, ITPRIPL2, JCAD, KANK2, KIAA1671, KIF13A, KIF1C, KIFC3, LAMA4, LAMB1, LAMB2, LAMC1, LIMS2, LRP1, LRRC32, LTBP2, LTBP3, LYVE1, MAOB,
MCAM, MLXIPL, MMRN2, MST1, MXRA7, MYO1C, MYORG, NCKAP5L, NDST1, NFIC, NHERF2, NID1, NOS3, NOTCH4, NTN4, OAF, PALMD, PARVA, PC, PCDH12, PCSK6, PDGFRB, PEAR1, PECAM1, PHLDB1,
PLD1, PLOD1, PLXND1, PROS1, PTPRB, PTPRM, PXDC1, PXDN, RASIP1, RBMS2, RETSAT, RHOB, RNASE4, ROBO4, RRBP1, SAMD4A, SASH1, SEC16B, SELENON, SEMA3G, SERPINF1, SERPING1, SH3PXD2A, SIK2, SLC12A4,
SLC39A14, SMTN, SNX33, SORBS3, SOX18, SPARC, SPSB1, SPTBN1, STARD13, STOM, TANC1, TAOK2, TBC1D8, TFPI, TGFBR2, TIE1, TJP2, TMT1A, TNS1, TNS2, TNS3, TSKU, TSPAN9, VWF, ZSWIM8
